valine-tRNA ligase activity
Danio rerio, Gene Ontology annotations

Catalysis of the reaction: L-valine + ATP + tRNA(Val) = L-valyl-tRNA(Val) + AMP + diphosphate + 2 H+.

Identifier: GO:0004832
Synonyms: valyl-tRNA synthetase activity
Parent terms: is a aminoacyl-tRNA ligase activity
Aspect: molecular function
Evidence codes: IBA biological aspect of ancestor; IEA electronic annotation

Genes annotated directly (1):
- vars1 (valyl-tRNA synthetase 1): enables, IEA; IBA
